GO term: cytoplasmic microtubule bundle
Species: Sus scrofa
Database: Gene Ontology annotations
Description: Any microtubule bundle that is part of a cytoplasm.
Identifier: GO:1905720
Synonyms: microtubule bundle of cytoplasm; microtubule fascicle of cytoplasm
Parent terms: is a microtubule bundle; part of cytoplasm
Aspect: cellular component
Evidence codes: IEA electronic annotation

Genes annotated directly (1):
- NUMA1 (nuclear mitotic apparatus protein 1): located in, IEA
